oxidative RNA demethylase activity
Dictyostelium discoideum, Gene Ontology annotations

Catalysis of the removal of a methyl group from one or more nucleosides within a RNA molecule involving the oxidation (i.e. electron loss) of one or more atoms.

Identifier: GO:0035515
Synonyms: 2-oxoglutarate-dependent RNA demethylase
Parent terms: is a 2-oxoglutarate-dependent dioxygenase activity; is a demethylase activity; is a catalytic activity, acting on RNA
Aspect: molecular function
Evidence codes: IBA biological aspect of ancestor

Genes annotated directly (1):
- alkB (alkylated DNA repair protein): enables, IBA
